GO term: vasodilation
Species: Xenopus laevis
Database: Gene Ontology annotations
Description: An increase in the internal diameter of blood vessels, especially arterioles or capillaries, due to relaxation of smooth muscle cells that line the vessels, and usually resulting in a decrease in blood pressure.
Identifier: GO:0042311
Synonyms: positive regulation of blood vessel size; vasodilatation
Parent terms: is a blood vessel diameter maintenance
Aspect: biological process
Evidence codes: IEA electronic annotation

Genes annotated directly (3):
- agtr2.L (angiotensin II receptor type 2 L homeolog): acts upstream of or within, IEA
- drd1.L (dopamine receptor D1 L homeolog): acts upstream of or within, IEA
- drd1.S (dopamine receptor D1 S homeolog): acts upstream of or within, IEA
